Organism: Homo sapiens
Source: UniBind robust binding sites (part 7 of 9)
Method: ChIP-seq peaks with a well-placed motif match, within 1000 bases of a transcription start site; from most of the collection's experiments

Genes with a site, most supported first, continued:
H3C7, H2BC9, H2BC11, H2AC11, H4C9, ENSG00000290032, ZNF391, AL021918.3, ZKSCAN4, PGBD1, RN7SL471P, HLA-G, HCG4P8, PPP1R11, HLA-L, PPP1R18, IER3, HLA-B, PRRC2A, ENSG00000289375, ENSG00000263020, VARS1, LSM2, WHR1, DXO,
TNXB, PBX2, HLA-DRB6, HLA-DPA1, ENSG00000289975, KIFC1, SYNGAP1, IP6K3, LEMD2, LINC01016, NUDT3, PACSIN1, SCUBE3, MAPK14, SRSF3, PPIL1, TBC1D22B, TMEM217, TMEM217B, MIR4462, LRFN2, ENSG00000237947, LINC01276, CCND3, MRPS10,
PEX6, PTK7, DNPH1, ABCC10, XPO5, POLH, RSPH9, LINC01512, TMEM63B, MRPL14, NFKBIE, DRC5, SUPT3H, ENSG00000261080, ENPP5, CD2AP, ENSG00000270761, LOC100421158, GSTA3, GSTA4, RN7SK, COL21A1, ENSG00000289911, COL19A1, CD109,
CD109-AS1, COX7A2, SENP6, LCA5, AL391840.3, ENSG00000235357, LOC124900219, ENSG00000219702, PGM3, RWDD2A, CNR1, LYRM2, MDN1, BACH2, ENSG00000260271, ENSG00000289081, FUT9, FUT9-DT, MMS22L, MIR2113HG, PNISR, ENSG00000228506, USP45, RNU6-897P, PREP,
ENSG00000286084, ATG5, SOBP, ENSG00000287044, LAMA4, ENSG00000236347, RFX6, HSF2, NKAIN2, LOC102723341, ENSG00000219284, SAMD3, TMEM200A, AKAP7, LOC100421775, MIR548AJ1, EYA4, ENSG00000223586, LOC128092253, MYB, ENSG00000237499, ENSG00000229922, NHSL1, HECA, ENSG00000232618,
SHPRH, ENSG00000236591, TAB2, ZC3H12D, GINM1, ULBP1, CCDC170, RNU6-813P, SYNE1-AS1, ENSG00000217372, AL357075.3, EZR-AS1, AL627422.2, ENSG00000213076, MRPL18, TCP1, LOC102724087, AGPAT4, AL031121.3, QKI, ENSG00000270419, CCR6, AL121935.1, ENSG00000291286, ENSG00000146521,
AFDN, KIF25, FRMD1, AL606970.5, SMOC2, ENSG00000226445, AL354892.1, AL354892.2, LINC00574, LOC102724511, LOC105378153, FAM120B, AC093627.7, FAM20C, LOC442497, AC188617.2, PDGFA, PDGFA-DT, LOC105375303, NUDT1, MRM2, ENSG00000286192, EIF3B, BRAT1, LOC107986760,
FOXK1, ENSG00000287541, MMD2, RNF216P1, RBAK, RBAK-RBAKDN, WIPI2, SLC29A4, ENSG00000290091, FSCN1, CCZ1, EIF2AK1, AC004895.1, USP42, FAM220A, SMIM10L3, KDELR2, GRID2IP, GLCCI1, ENSG00000233108, THSD7A, SCIN, LOC107986768, MEOX2, AGR2,
LOC105375170, HDAC9, IL6, IL6-AS1, HYCC1, KLHL7, ENSG00000230658, TRA2A, NPY, PALS2, GSDME, LOC100506236, ENSG00000288962, SNX10, HOXA10, ENSG00000225264, DPY19L2P3, WIPF3, ENSG00000227014, SCRN1, FKBP14, MTURN, ZNRF2, MIR550A1, MIR550B1,
NOD1, ENSG00000281039, GARS1, GHRHR, MIR550A2, MIR550B2, RP9, DPY19L2P1, TBX20, ENSG00000289335, ENSG00000226212, TRG-AS1, SUGCT-AS1, UBE2D4, POLM, AEBP1, OGDH, H2AZ2, H2AZ2-DT, CCM2, NACAD, ADCY1, IGFBP3, GRB10, EGFR,
CCT6A, PSPH, SUMF2, PHKG1, CHCHD2, ZNF138, AC073210.3, CCT6P1, LINC03006, CCT6A2P, ENSG00000289015, ENSG00000271064, TYW1B, POM121, AC211476.2, AC005089.1, CLDN3, EIF4H, RFC2, ENSG00000279005, RHBDD2, POR, HSPB1, MAGI2-AS3, ENSG00000213530,
SEMA3E, SEMA3A, LINC00972, CROT, TP53TG1, ENSG00000273623, ENSG00000276185, DBF4, SLC25A40, ENSG00000105793, ENSG00000280440, MTERF1, LOC112267986, FAM133B, CDK6, CDK6-AS1, VPS50, ENSG00000219807, RNU6-532P, SEM1, DLX6, DLX5, ENSG00000284627, CCZ1P1, ENSG00000284707,
BAIAP2L1, SMURF1, KPNA7, PDAP1, BUD31, PTCD1, CPSF4, ATP5MF, ATP5MF-PTCD1, ZKSCAN5, ZBED8L, CYP3A43, ZKSCAN1, ZSCAN21, AC073842.1, MIR4658, STAG3, GPC2, PILRA, ZCWPW1, PPP1R35, PPP1R35-AS1, AC092849.2, AGFG2, ENSG00000289886,
ENSG00000184414, PCOLCE-AS1, GIGYF1, VGF, DGAT2L7P, RPSAP46, COL26A1, AC005096.1, ORAI2, POLR2J, ENSG00000270249, RASA4, DPY19L2P2, PSMC2, ORC5, LHFPL3, PRKAR2B, ENSG00000243193, ENSG00000226965, LOC128031837, ENSG00000288640, FOXP2, TES, ENSG00000279086, CAV2,
CAV2-DT, MIR6132, WNT2, PTPRZ1, NDUFA5, PAX4, LRRC4, RNU7-54P, CCDC136, FLNC, IRF5, ENSG00000242162, SMKR1, UBE2H, ENSG00000244036, KLF14, ENSG00000223436, EXOC4, SLC35B4, AC008154.1, AGBL3, AC015987.1, IFT56, CLEC2L, RNU1-58P,
MKRN1, ADCK2, NDUFB2, NDUFB2-AS1, DENND11, TRBV5-1, TRBV12-5, TRBV30, ENSG00000289938, EPHB6, ENSG00000279223, TMEM139, FAM131B, EPHA1-AS1, CNTNAP2, EZH2, ENSG00000244560, ZNF767P, ACTR3C, REPIN1-AS1, LOC728743, TMEM176A, TMEM176B, CDK5, NUB1,
ENSG00000214106, PAXIP1, PAXIP1-DT, AC099552.5, EN2, EN2-DT, RBM33, RBM33-DT, AC009403.2, AC006357.1, MNX1-AS2, DNAJB6, LINC01022, MIR5707, ERICH1, AC019257.9, KBTBD11-AS1, AC019257.2, ENSG00000253853, LINC03021, AC018398.1, GS1-24F4.2, XKR5, FAM66E, FAM86B3P,
ENSG00000291048, CLDN23, AC022784.6, RP1L1, SOX7, FAM86B2-DT, FGF20, AC124069.1, FHIP2B, SFTPC, BMP1, CCAR2, CHMP7, ENSG00000253483, NKX3-1, ENSG00000254002, EBF2, PNMA2, PTK2B, MIR6842, EPHX2, ENSG00000253560, FZD3, LOC107986935, RPL17P33,
RBPMS, RBPMS-AS1, AC124067.2, AC137579.1, ADGRA2, EIF4EBP1, PLPP5, ADAM32, SFRP1, GOLGA7, AC009630.4, ANK1, AC027702.1, MIR4469, ENSG00000287959, UBE2V2, ENSG00000253688, ENSG00000233858, SNAI2, ENSG00000288761, AC064807.2, ALKAL1, LYPLA1, RP1, XKR4,
RPS20, SNORD54, ENSG00000253603, BPNT2, UBXN2B, NKAIN3, ENSG00000285971, MTFR1, LINC00967, MYBL1, MCMDC2, ARFGEF1, ARFGEF1-DT, SULF1, NCOA2, AC104012.1, ENSG00000250979, UBE2W, ENSG00000258677, ENSG00000286113, JPH1, ENSG00000254023, ENSG00000276673, ZC2HC1A, ENSG00000286675,
MIR5708, RPS5P5, AC009812.1, ZNF704, PAG1, ENSG00000290914, IMPA1, CHMP4C, RALYL, E2F5, ENSG00000260493, RBIS, WWP1-AS1, MMP16, LRRC69, TMEM67, PTDSS1, TSPYL5, STK3, FBXO43, ANKRD46, SNX31, SLEAR, ENSG00000253633, ENSG00000253320,
ATP6V1C1, AP003550.1, AC012213.2, ENSG00000251003, EIF3E, AC027451.1, RNA5SP276, EXT1, TNFRSF11B, HAS2-AS1, ZNF572, PCAT2, CCAT2, ADCY8, OC90, SLA, LOC124900268, AGO2, ENSG00000280303, LINC01300, ENSG00000271959, LY6K, LYNX1-SLURP2, LY6D, AC083841.2,
LY6E, ENSG00000247317, LY6S, ZFP41, GLI4, LOC100310756, EEF1D, TIGD5, ZNF623, AC105219.2, SACK1H, IQANK1, MIR4664, ENSG00000254973, MIR937, ENSG00000287222, PARP10, ENSG00000204791, CYC1, SCRT1, CATSPERQ, ZFTRAF1, AC084125.1, TMEM276-ZFTRAF1, TMEM276,
KIFC2, GPT, RECQL4, LRRC14, ARHGAP39, ZNF34, RPL8, MIR6850, ZNF7, DOCK8-AS1, DMRT3, GLIS3, SLC1A1, PDCD1LG2, RIC1, INCR1, RANBP6, ACTG1P14, ENSG00000289185, BNC2-AS1, SH3GL2, AL591222.1, MLLT3, MIR31HG, CAAP1,
BOLA3P4, ANKRD18B, UBAP2, ENSG00000288949, LOC730098, AL162231.2, ENSG00000261215, STOML2, ATP8B5P, TPM2, GBA2, RGP1, HINT2, SLC25A51, RNU7-124P, ENSG00000176007, ENSG00000243085, ENSG00000180071, ENSG00000204860, BX255923.1, PGM5P2, AL512625.2, ENSG00000184523, ENSG00000232815, APBA1,
AL162412.1, KLF9, TMC1, ENSG00000224825, TLE1, ENSG00000278988, QNG1, ENSG00000213711, NAA35, LOC124900285, LOC105376127, CDK20, ENSG00000285907, GADD45G, BX470209.1, AUH, OMD, MIR4670, IPPK, ANKRD19P, ENSG00000204352, ENSG00000290685, LOC101928014, FBP1, MIR3074,
MIR24-1, ENSG00000158169, AL161729.1, LOC112268039, PRXL2C, FOXE1, ANP32B, ANKS6, SEC61B, ALG2, ENSG00000271086, AL359710.1, STX17, ENSG00000255145, TMEFF1, NIPSNAP3B, ENSG00000286536, TAL2, TMEM38B, ENSG00000234323, ENSG00000289987, LOC100288416, TMEM245, C9orf152, TXN,
SVEP1, ECPAS, LRRC37A5P, DNAJC25, DNAJC25-GNG10, GNG10, KIAA1958, ENSG00000230185, SNX30, SNX30-DT, SLC46A2, ZFP37, SLC31A2, HDHD3, ENSG00000282897, ENSG00000227482, ZNF618, AMBP, COL27A1, TMEM268, DELEC1, AL157829.1, MEGF9, AL513122.2, RABGAP1,
ENSG00000286718, ENSG00000225078, OLFML2A, RPL35, ENSG00000289285, PPP6C, MAPKAP1, AL356309.1, STXBP1, AL162586.2, EEIG1, ENSG00000234771, TMSB4XP4, SPOUT1, LRRC8A, KYAT1, SH3GLB2, ENSG00000179082, PTGES, TOR1A, GPR107, ENSG00000289226, ABL1, LOC128092248, QRFP,
ENSG00000289000, ENSG00000291303, UCK1, MED27, TSC1, SURF6, LINC02247, RXRA, FCN2, LCN9, KCNT1, UBAC1, ENSG00000279813, SNAPC4, AGPAT2, DIPK1B, SNORA17A, ENSG00000281808, MIR6722, TMEM141, ENSG00000272896, LCNL1, CLIC3, ENSG00000236394, SAPCD2,
DPP7, GRIN1, TOR4A, BX255925.1, BX255925.4, NRARP, ZMYND19, ENSG00000255585, MIR602, PPP2R3B, AL732314.6, PRKX, NLGN4X, ANOS1, WWC3, MID1, HCCS, HCCS-DT, ARHGAP6, ENSG00000229083, OFD1, GPM6B, ASB9, CTPS2, SYAP1,
REPS2, SCML1, CDKL5, PPEF1, MAP3K15, BCLAF3, SMS, CXorf58, APOO, ARX, DMD, ENSG00000238123, LINC03053, BCOR, LINC03099, CXorf38, MAOA, ZNF674-AS1, ZNF674, UBA1, CDK16, ENSG00000283743, WDR13, WAS, TFE3,
CCDC120, PLP2, USP27X-DT, USP27X, NUDT10, KDM5C, HUWE1, TSR2, FGD1, MAGED2, PFKFB1, AL139397.1, SPIN3, ZXDA, AMER1, MSN, EDA2R, OPHN1, ZMYM3, NONO, ITGB1BP2, TAF1, XIST, ENSG00000278039, PGK1,
KLHL4, PABPC5, PABPC5-AS1, TCEAL1, TMSB15B, ENSG00000231728, RTL9, PAK3, LHFPL1, HTR2C, LONRF3, SLC25A5, SLC25A5-AS1, STEEP1, CUL4B, C1GALT1C1, ENSG00000225689, ZDHHC9, ENSG00000228450, MBNL3, GPC4, GPC3, LINC02243, SMIM10L2B, MMGT1,
FHL1, FGF13, SOX3, MAGEC3, AFF2, AC002368.1, IDS, MTMR1, NSDHL, ZNF185, PNMA6E, ZFP92, PLXNB3, ENSG00000232725, PDZD4, ENSG00000284987, NAA10, AC245140.3, GDI1, FAM3A, VBP1, SPRY3, ZFY, MTND2P28, MTND1P23,
MTCO3P12, MTATP8P1, MTATP6P1, AL645608.2, LINC02593, PERM1, AL645608.5, ENSG00000217801, AL645608.8, MIR200B, MIR200A, TTLL10, TNFRSF18, C1QTNF12, UBE2J2, ENSG00000230415, INTS11, CPTP, MIR6808, MRPL20, ENSG00000225905, ANKRD65, TMEM240, FNDC10, ENSG00000286989,
ENSG00000268575, CALML6, ENSG00000269896, HES5, ENSG00000238164, MMEL1, TTC34, ACTRT2, MIR4251, GFOD3P, LINC02780, AJAP1, Z98259.1, ENSG00000283356, HES3, TNFRSF25, ZBTB48, ENSG00000237728, ENSG00000270330, AL034417.4, SLC45A1, MIR6728, ENSG00000289914, RNU6-37P, AL139424.3,
ENSG00000272078, CASZ1, SRM, EXOSC10, ENSG00000230337, FBXO2, FBXO44, FBXO6, MFN2, AL096840.2, MIIP, TNFRSF1B, MIR7846, AC254633.1, LRRC38, LOC107984918, AL357873.1, ENSG00000235084, ENSG00000237301, DDI2, SLC25A34, ENSG00000237938, ENSG00000224459, SPEN, SPEN-AS1,
FAM131C, AL451042.1, ENSG00000237276, RNU1-1, AL137802.2, LINC01783, RNU1-6P, AL021920.1, BX284668.6, ENSG00000290122, CROCC, AL049569.1, SDHB, RCC2-AS1, KLHDC7A, HTR6, PLA2G2F, LOC117779438, FAM43B, USP48, ENSG00000285959, CDC42, ENSG00000285752, ENSG00000234397, ENSG00000279625,
EPHA8, C1QC, C1QB, AL512444.1, LACTBL1, LUZP1, ENSG00000289014, RPL11, SRSF10, LINC02800, RCAN3, TMEM50A, ENSG00000259984, LDLRAP1, AL031280.1, AL391650.2, ZPLD2P, SH3BGRL3, MIR1976, ZDHHC18, SFN, NR0B2, CD164L2, ENSG00000231207, GPR3,
WASF2, LOC105376892, AHDC1, PPP1R8, ENSG00000286433, MED18, SNHG3, ENSG00000229388, ENSG00000277916, AL161638.2, MATN1-AS1, AL137857.1, SNRNP40, HCRTR1, MIR4254, AL136115.1, KHDRBS1, IQCC, ENSG00000224066, DCDC2B, ENSG00000290045, MTMR9LP, FAM167B, ENSG00000254553, ZBTB8B,
RBBP4, TSLIG1, AK2, AL513327.1, GJB4, GJB3, SFPQ, ZMYM4, TFAP2E, AGO1, AL139286.2, AL591845.1, AC117945.1, LOC124904023, AL353604.1, MEAF6, SNIP1, CDCA8, INPP5B, UTP11, AL354702.2, RHBDL2, RNU6-605P, HPCAL4, BMP8B,
LOC101929536, MFSD2A, ENSG00000228477, ZFP69, ZNF684, SLFNL1-AS1, GUCA2A, P3H1, C1orf50, ENSG00000283580, TMEM269, ZNF691, ZNF691-DT, ENSG00000288955, ATP6V0CP4, SLC2A1-DT, AC099795.1, C1orf210, MED8, SZT2, DPH2, ERI3, RNU5D-1, BEST4, BTBD19,
RNA5SP47, EIF2B3, TESK2, ENSG00000288208, PRDX1, GPBP1L1, LURAP1, ENSG00000232022, DMBX1, TEX38, CYP4B1, FOXE3, ENSG00000271355, AL691459.1, ENSG00000226133, SPATA6, RPL21P25, EPS15-AS1, ENSG00000233664, ECHDC2, ENSG00000230953, PODN, ENSG00000230138, TCEANC2, TMEM59,
MIR4781, ENSG00000279049, AL357673.2, SSBP3, TTC4, ENSG00000199831, AL603840.1, DAB1, TACSTD2, ENSG00000283445, LINC02777, AL592431.1, AC093424.1, USP1, ENSG00000237163, FOXD3, FOXD3-AS1, ROR1, RAVER2, ENSG00000233877, ENSG00000231622, SGIP1, DYNLT5, WLS, DEPDC1,
DEPDC1-AS1, SRSF11, AL353771.1, ANKRD13C, ANKRD13C-DT, PTGER3, ENSG00000271618, RABGGTB, ST6GALNAC5, AK5, NEXN, NEXN-AS1, DNAJB4, AC103591.3, GIPC2, PSAT1P3, ENSG00000234108, AC117944.1, AL157944.1, ENSG00000213540, ENSG00000240520, RPF1, CTBS, ENSG00000284882, BCL10,
ENSG00000223653, RNA5SP51, CLCA2, SELENOF, GBP6, LRRC8C, LRRC8C-DT, ENSG00000271949, ENSG00000225446, RPAP2, GLMN, RPL5, MIR760, AL049796.1, ARHGAP29-AS1, RWDD3, RWDD3-DT, PTBP2, DPYD, ENSG00000280040, AGL, ENSG00000226952, S1PR1, ENSG00000270342, ENSG00000237460,
PRMT6, VAV3-AS1, SORT1, GSTM4, GSTM3, CSF1, SLC6A17, KCNA3, CD53, CTTNBP2NL, MIR4256, NUTF2P4, LINC01356, RPS19P2, MAGI3, ENSG00000236480, TSPAN2, NGF, LOC112268234, RN7SL420P, LOC105378920, AL136376.1, LINC02868, ENSG00000228453, LOC105378933,
AL139420.2, ENSG00000187481, REG4, NOTCH2P1, NOTCH2, ENSG00000223804, ENSG00000290569, NBPF8, RNVU1-19, AC253572.2, ENSG00000281741, AC244453.2, RNVU1-15, NBPF15, RNVU1-28, ENSG00000281571, RNVU1-14, AC245014.3, NUDT17, LIX1L-AS1, RBM8A, ENSG00000280778, ENSG00000289565, POLR3GL, ANKRD34A,
RNVU1-6, ENSG00000233396, AC239799.2, ENSG00000287978, FMO5, LOC391092, RNVU1-2, MIR6077, ENSG00000274020, ENSG00000280649, ENSG00000285062, ENSG00000286185, NOTCH2NLC, AC242842.1, ENSG00000284964, ENSG00000206828, SV2A, APH1A, C1orf54, CIART, ENSG00000289041, MRPS21, FALEC, GOLPH3L, AL590133.1,
AL592424.1, TIPE2, PIP5K1A, RN7SL444P, TUFT1, AL365436.2, AL391335.1, CELF3, C2CD4D, TCHHL1, ENSG00000183586, LCE1F, IVL, SPRR1B, PGLYRP4, S100A9, S100A12, ILF2, INTS3, ENSG00000231827, MIR6737, CREB3L4, ENSG00000285779, NUP210L, UBAP2L,
LTAP1, TDRD10, SHE, EFNA3, HCN3, POU5F1P4, DAP3, YY1AP1, RXFP4, SSR2, SEMA4A, BGLAP, GLMP, IQGAP3, GPATCH4, BCAN, BCAN-AS2, NES, SH2D2A, INSRR, ETV3, ENSG00000226520, OR6N2, AIM2, DUSP23,
ATP1A2, PEA15-AS1, DCAF8, DCAF8-DT, COPA, NCSTN, ARHGAP30, KLHDC9, DEDD, B4GALT3, TOMM40L, FCGR3A, FCRLA, DUSP12, ATF6, ATF6-DT, C1orf226, UHMK1, DDR2, HSD17B7, PBX1, RPS2P10, AL356441.1, ENSG00000224358, FMO9P,
MAEL, ILDR2, CD247, MPZL1, AL031726.2, LOC101928596, ENSG00000285622, F5, Z97200.1, MYOCOS, VAMP4, ANKRD45, ENSG00000285777, DARS2, CENPL, LOC124904756, ASTN1, BRINP2, CRYZL2P, AL137796.1, ENSG00000289432, ENSG00000227141, FAM163A, QSOX1, KIAA1614-AS1,
MR1, AL358393.1, ZNF648, AL355482.2, ENSG00000224040, NCF2, COLGALT2, TSEN15, LOC100129573, ENSG00000290066, ENSG00000285847, ENSG00000286378, ENSG00000228238, ASPM, ZBTB41, ENSG00000290127, ENSG00000237861, LHX9, LINC00862, AC104461.1, LOC124900414, KIF14, SNORA70H, RPL10P4, PTPN7,
LOC100420423, KDM5B, ENSG00000231547, ENSG00000224671, MYBPH, BTG2, BTG2-DT, LOC105371689, PLEKHA6, RNA5SP74, SLC45A3, CTSE, AVPR1B, AVPR1B-DT, ENSG00000271680, C1orf116, CR1L, CD46P1, ENSG00000284237, PLXNA2, ENSG00000226843, ENSG00000225712, ENSG00000231648, CAMK1G, G0S2,
HHAT, LOC124904503, RNU5A-8P, SNX25P1, SLC30A1, NENF, LOC105372906, AC092803.1, AC092803.4, ANGEL2, AL606537.1, ENSG00000236292, ESRRG, AL355526.1, TGFB2, ENSG00000232480, LYPLAL1, LYPLAL1-DT, ENSG00000228536, RNA5SP76, EPRS1, HLX, ENSG00000289142, HLX-AS1, AL356108.1,
HHIPL2, LOC124904522, RN7SKP49, ENSG00000221406, CNIH4, LEFTY2, STUM, RPS18P3, ENSG00000230005, PRSS38, LINC02809, GUK1, LOC101927401, TRIM11-AS1, RNF187, ENSG00000279306, ENSG00000183929, RAB4A, RAB4A-AS1, ENSG00000224407, CAPN9, LOC124904553, ENSG00000289057, ENSG00000286263, AL732292.2,
RPL23AP23, ENSG00000229291, ACTN2, RYR2, LINC01139, RNU5F-8P, ENSG00000238085, RGS7, LOC124904601, FH, ENSG00000213026, AL590483.4, RN7SL148P, AL451007.2, C1orf202, RNU1-132P, KIF26B-AS1, SMYD3-AS1, CHCHD4P5, TFB2M, CNST, ENSG00000235021, AL591848.4, ENSG00000286747, DDX20P1,
ENSG00000233021, DIP2C-AS2, PFKP-DT, ENSG00000289994, LINC02669, AL357833.1, MIR6078, LOC107984195, LINC00705, AKR1E2, AKR1C3, LOC124900291, AL355303.2, PRKCQ, PRKCQ-AS1, AC025946.1, PROSER2, UPF2, MIR1265, DCLRE1C, ACBD7, FAM171A1, MINDY3, AL353576.1, ST8SIA6-AS1,
MALRD1-AS1, ENSG00000279631, PTF1A, C10orf67, C10orf67-AS1, LINC01516, GPR158-AS1, MASTL, YME1L1, LRRC37A6P, ENSG00000290843, RAB18, LINC02652, RNU6-1067P, RNA5SP308, MTPAP, RN7SL241P, ENSG00000286694, ENSG00000289412, ENSG00000227313, LINC01518, ENSG00000259869, BMS1, LINC02623, LINC01264,
MIR5100, RNU6ATAC11P, AL450326.3, ENSG00000237590, AL137026.3, TMEM72, MSMB, AC245041.2, HMGB1P50, SLC18A3, C10orf53, OGDHL, ASAH2, RNA5SP318, CISD1, AC026391.1, SLC16A9, CCDC6, ENSG00000254271, REEP3, MYPN, ENSG00000234102, ENSG00000213025, CCAR1, SUPV3L1,
TSPAN15, SAR1A, PALD1, LINC02622, VSIR, PLA2G12B, DUSP13B, ZNF503-AS1, ZNF503, ZNF503-AS2, ENSG00000225652, AL391421.1, AL356753.1, PPIF, AL133481.1, ENSG00000224886, SFTPD, DPY19L2P5, PLAC9, LINC00857, DYDC2, DYDC1, ENSG00000226659, SH2D4B, ENSG00000231082,
AC069540.2, CDHR1, MIR346, ENSG00000270874, RNLS, ENSG00000289952, ENSG00000235150, ANKRD22, MIR4679-2, MIR4679-1, PANK1, PANK1-AS1, ENSG00000289512, FGFBP3-AS1, BTAF1, ENSG00000105988, EXOC6, SLC35G1, SORBS1, CCNJ, RRP12, AL355490.2, HOGA1, ENSG00000249967, HPS1,
HPS1-AS1, ENSG00000289758, ABCC2, CYP2C23P, BLOC1S2, SEC31B, NDUFB8, ENSG00000255339, HIF1AN, SEMA4G, KAZALD1-DT, ENSG00000288844, AL133387.2, ELOVL3, PSD, MIR146B, C10orf95, ACTR1A, AS3MT, ENSG00000213277, ENSG00000229256, PDCD11, ATP5MK, CALHM2, ENSG00000234699,
CALHM3, NEURL1-AS1, AL121929.2, ENSG00000289972, SH3PXD2A-AS1, SH3PXD2A, MIR4482, AL589166.1, AL360182.2, LOC105378482, MIR4295, ATRNL1, LOC107984273, PDZD8, ENSG00000258114, EMX2OS, AC022395.1, ENSG00000271343, ENSG00000228485, ENSG00000234569, RPS8P4, NACAP2, WDR11, WDR11-DT, AC009988.1,
BUB3, LINC02641, GPR26, ENSG00000288757, ENSG00000232334, ENSG00000280561, ENSG00000213170, C10orf90, ENSG00000232259, LOC124902559, ENSG00000283141, EBF3, ENSG00000234311, ENSG00000226900, CFAP46, UTF1, MIR202HG, MIR202, CALY, PRAP1, AL360181.1, BET1L, ENSG00000289568, NLRP6, IFITM2,
AC136475.4, B4GALNT4, ANO9, LRRC56, LMNTD2-AS1, PHRF1, IRF7, SCT, GATD1, GATD1-DT, AP006621.2, PIDD1, POLR2L, MUC6, ENSG00000198788, MUC5AC, ENSG00000285985, AC068580.1, ENSG00000250644, ENSG00000230834, ENSG00000230080, TNNI2, TNNT3, AC132217.1, IGF2-AS,
AC132217.2, INS-IGF2, INS, MIR4686, ASCL2, TSPAN32, AC124057.1, ENSG00000274740, SLC67A1-AS, CARS1, AC108448.3, FAM86GP, ENSG00000230593, RPS29P20, LINC02749, OR52E3P, HBE1, TRIM5, OR52U1P, OR52N2, OR52W1, CCKBR, LOC124902623, TAF10, AC091564.5,
AC087280.2, ENSG00000170688, LOC283299, ENSG00000255159, TMEM9B, ENSG00000254860, NRIP3, NRIP3-DT, MIR5691, AC079296.2, SCUBE2, IPO7, ENSG00000289976, ENSG00000270897, GALNT18, DKK3, ENSG00000255400, MIR6124, RASSF10, COPB1, CALCB, INSC, RPS13, KCNJ11, ENSG00000255035,
ABCC8, ENSG00000287898, USH1C, SAAL1, ENSG00000255254, MRGPRX3, IGSF22, AC009652.1, ENSG00000270607, NAV2-AS3, HTATIP2, SLC6A5, LINC01495, LOC105376588, ANO3, ENSG00000254819, BBOX1, LIN7C, BDNF-AS, KIF18A, AL353699.1, AL122014.1, WT1-AS, ENSG00000278822, ENSG00000273677,
ENSG00000278045, ENSG00000273908, ENSG00000276530, ENSG00000277119, CCDC73, ENSG00000284969, EHF, LDLRAD3, RAG1, TRAF6, ENSG00000280331, AC010768.4, RPL7AP79, LOC105376650, SYT13, ENSG00000255267, AC103855.3, ENSG00000255519, ENSG00000255091, ENSG00000255226, AMBRA1, ATG13, HARBI1, F2, MIR5582,
LRP4, AC021573.1, MIR4487, PSMC3, RAPSN, C1QTNF4, ENSG00000254780, FOLH1, SSRP1, SLC43A3, RTN4RL2, AP002893.1, SLC43A1, UBE2L6, OR9Q1, OR5BL1P, OR10Q1, LPXN, ENSG00000288788, OR5A2, MRPL16, OOSP3, MS4A15, PTGDR2, PRPF19,
ENSG00000257052, TMEM109, TMEM109-DT, LOC105369329, LRRC10B, MIR4488, LOC101927495, DAGLA, MYRF-AS1, RPS2P37, INCENP, AP002793.1, AP003064.2, SNORA57, CSKMT, ENSG00000255432, C11orf98, UBXN1, GNG3, POLR2G, TAF6L, AP001160.2, SLC22A6, PLAAT4, FERMT3,
AP001453.2, KCNK4, KCNK4-CATSPERZ, AP005273.2, NRXN2-AS1, CDC42BPG, GPHA2, BATF2, ENSG00000270775, NAALADL1, ENSG00000277599, ENSG00000290061, MASCRNA, SCYL1, KCNK7, SNX32, FOSL1, TMEM151A, AP001107.6, BRMS1, AP001107.5, BBS1, RBM4B, C11orf86, MIR6860,
TBC1D10C, PTPRCAP, CABP4, TBX10, NDUFS8, GLTC1, MIR6753, AP003071.1, ENSG00000259854, ENSG00000255606, AP000439.3, LINC01488, FGF4, LINC02753, AP000879.2, ENSG00000248903, KRTAP5-14P, ENSG00000284625, PHOX2A, MIR139, MIR4692, ENSG00000256347, ARHGEF17-AS1, ENSG00000255786, ENSG00000199975,
NEU3, AP001972.2, ENSG00000279117, KLHL35, AP001922.6, DGAT2, DGAT2-DT, AP003031.1, OMP, MYO7A, LOC124902723, AP003086.1, TENM4-AS1, FAM181B, DDIAS, AP000893.2, PCF11, TMEM126A, ENSG00000254699, CCDC81, FZD4, FZD4-DT, RAB38, CTSC, LOC101929174,
FAT3, ENSG00000290774, ENSG00000233737, MED17, VSTM5, ENSG00000250519, PIWIL4, ENSG00000288789, PIWIL4-AS1, AMOTL1, CWC15, KDM4D, SRSF8, ENDOD1, LINC02737, TRPC6, KIAA1191P2, YAP1-DT, ENSG00000270868, TMEM123, TMEM123-DT, ENSG00000254987, PDGFD, ENSG00000255336, MSANTD4,
AASDHPPT, KBTBD3, ALKBH8, ELMOD1, SLN, ENSG00000240652, CUL5, AP003307.1, ACAT1, AP002433.1, DDX10, RNA5SP349, C11orf87, LOC102723966, POU2AF3, ALG9, PIH1D2, NKAPD1, TEX12, LINC02762, LINC02764, AP003100.1, NCAM1, NCAM1-AS2, AP002755.1,
NNMT, LOC101928940, LOC124902826, AP000997.2, ENSG00000246100, LINC02703, ENSG00000236437, BUD13, BUD13-DT, APOA5, SIK3, AP000936.1, PAFAH1B2, ENSG00000254678, TAGLN, BACE1-AS, BACE1, DSCAML1, FXYD6-FXYD2, TMPRSS4, SCN4B, JAML, MPZL3, TTC36, HINFP,
DRC12, ENSG00000254590, LOC124902771, AP001360.3, LOC107984399, LOC101929227, SC5D, SORL1, UBASH3B, LOC124902828, SNORD14C, SNORD14D, ZNF202, OR10G9, OR10G7, ENSG00000290695, VSIG2, SLC37A2, AP001007.2, LOC403312, EI24, ACRV1, DDX25, CDON, TIRAP,
ENSG00000278215, KIRREL3-AS3, ENSG00000289398, LOC101929538, FLI1, ENSG00000255369, KCNJ5, KCNJ5-AS1, LINC01395, NFRKB, ENSG00000255535, ST14, LOC105369576, ENSG00000254842, AP002856.3, ENSG00000224795, NTM-AS3, ENSG00000255371, LINC02731, JAM3, GLB1L3, ENSG00000289399, B3GAT1, B3GAT1-DT, AP003062.2,
ENSG00000256263, IQSEC3-AS3, AC026369.2, SLC6A12-AS1, RNU7-103P, AC006205.1, LINC00942, MIR3649, ENSG00000289832, ADIPOR2, ENSG00000271500, RPS4XP14, ENSG00000287698, CACNA2D4, LRTM2, AC005342.2, ENSG00000246627, AC125807.2, ENSG00000234589, PRMT8, ENSG00000256969, ENSG00000289105, FERRY3, RAD51AP1, ENSG00000272921,
KCNA6, LOC390282, TAPBPL, CD27-AS1, VAMP1, ENSG00000256913, IFFO1, NOP2, LPAR5, ING4, AC125494.1, ZNF384, ENSG00000289303, AC125494.3, ENSG00000288814, LAG3, P3H3, TPI1, ENO2, MIR141, MIR200C, EMG1, PHB2, ENSG00000290146, C1RL-AS1,
RBP5, RPS20P28, HSPD1P12, FOXJ2, FAM86FP, AC092745.5, ENSG00000284687, ENSG00000256720, GOT2P3, CLEC1A, ENSG00000255958, KLRK1-AS1, KLRC1, SLC25A39P2, YBX3, ENSG00000256237, RPL23AP66, BORCS5, LOH12CR2, GPR19, HEBP1, AC007527.1, LOC105369668, MGP, LOC124902888,
PYROXD1, KCNJ8, ENSG00000255627, ST8SIA1, AC084819.1, ENSG00000256353, ENSG00000278969, AC022367.1, LMNTD1, AC022509.3, SSPN, AC022509.4, AC023051.1, PPFIBP1, KLHL42, MANSC4, AC009511.2, ENSG00000291250, FLJ13224, ENSG00000233381, AMN1, AMN1-AS1, RNU6-1069P, ENSG00000256987, RNU6-494P,
AC087588.2, AC087311.2, LINC02963, LINC02406, ENSG00000286576, SLC38A1, SLC38A4, ENSG00000257906, ENDOU, AC004466.2, VDR, AC121338.2, TMEM106C, ENSG00000279840, ENSG00000269514, OR11M1P, RND1, ARF3, ENSG00000272822, DDN, DHH-AS1, PRPH, SPATS2, ENSG00000258104, FAIM2,
AQP5-AS1, RACGAP1, GPD1, MIR1293, RN7SL519P, TMT1A, ENSG00000289695, RNU6-87P, TFCP2, DAZAP2, ATG101, KRT80, ENSG00000257137, LINC00592, KRT7, KRT7-AS, ENSG00000257830, AC121757.1, ENSG00000258253, KRT73, LOC400036, KRT4, KRT78, ENSG00000241146, EIF4B,
SOAT2, ENSG00000250654, ENSG00000250432, LINC02381, COPZ1, MIR148B, ENSG00000289854, AC079313.2, MUCL1, ENSG00000179899, AC009779.5, TMT1B, MMP19, AC034102.8, RNF41, ANKRD52, CS, ENSG00000257303, TIMELESS, SNORD59A, HSD17B6, PRIM1, LOC390332, MYO1A, GLI1,
LOC124902947, MBD6, ARHGEF25, CDK4, MARCHF9, AVIL, LINC03235, LOC100506869, LRIG3, LRIG3-DT, ENSG00000258184, TAFA2, AC020611.2, KICS2, ENSG00000243024, C12orf56, AC026124.2, LLPH, LLPH-DT, LINC02408, AC008033.3, ENSG00000251301, CPM, AC020656.2, ENSG00000258168,
PTPRB, TBC1D15, TPH2, LINC02882, ENSG00000257364, KCNC2, SYT1, ENSG00000257956, MYF5, MIR618, LIN7A, RPL6P25, AC024909.1, ENSG00000139323, POC1B-GALNT4, ENSG00000257252, UBE2N, AC012464.2, PLXNC1, MIR7844, NR2C1, RN7SKP11, SLC9A7P1, MIR1827, ACTR6,
AC063948.1, AC026108.2, LINC02401, AC089983.2, SLC41A2, AC011595.2, CKAP4, AC079174.1, MTERF2, ENSG00000258072, FAM222A-AS1, ATP2A2, ENSG00000289311, ARPC3, TCTN1, ENSG00000279925, PHETA1, LINC02356, ENSG00000258159, AC089999.2, PLBD2, LHX5, ENSG00000257935, TBX5-AS1, LOC105369998,
ENSG00000257407, ENSG00000257683, AC079384.2, MAP1LC3B2, ENSG00000257883, AC125603.1, LOC105370024, TMEM233, AC003982.1, NRAV, RNF10, LOC128071547, POP5, AC069234.4, HNF1A-AS1, OASL2P, ANAPC5, MIR7107, MORN3, SETD1B, LINC01089, AC027290.1, TMED2, ENSG00000247373, GTF2H3,
EIF2B1, TCTN2, ATP6V0A2, RPL27P12, ENSG00000279071, ENSG00000280444, LOC124903045, MIR5188, LINC00939, LINC02826, ENSG00000256128, AC079949.6, TMEM132C, GLT1D1, ENSG00000279193, ENSG00000279905, ENSG00000256343, ENSG00000280217, AC140118.2, AC117500.3, AC117500.6, MMP17, AC137590.2, EP400P1, NOC4L,
DDX51, ENSG00000279480, AC148477.2, ENSG00000279704, ENSG00000280287, MIR6763, LRCOL1, CHFR, ENSG00000236617, ENSG00000244155, ENSG00000121388, PSPC1, ENSG00000289235, GJB2, LOC105370109, ENSG00000234685, ENSG00000262619, ENSG00000289217, ENSG00000289332, ATP8A2, ENSG00000218198, SLC7A1, LINC00365, LINC00426, ALOX5AP,
MEDAG, TEX26-AS2, N4BP2L2, KL, STARD13-AS, LOC124900343, SERTM1, TRPC4, ENSG00000287477, ENSG00000274317, COG6, SUGT1P3, MIR3168, VWA8, VWA8-AS1, ENSG00000271216, ENSG00000280060, SERP2, SLC25A30, ENSG00000251015, COG3, COX4I1P2, SIAH3, LCP1, AL359880.1

Transcription factor: TFAP2A (transcription factor AP-2 alpha)
